campylobacteriosis
Mus musculus, Rat Genome Database disease ontology annotations

A primary bacterial infectious disease that results in infection located in intestine, has material basis in Campylobacter jejuni, which is transmitted by ingestion of contaminated food or water or transmitted by contact with infected people or animals. The infection has symptom diarrhea or has symptom dysentery, has symptom abdominal cramps and pain, and has symptom fever.

Identifier: DOID:13622
Synonyms: Campylobacter Infection; Campylobacter Infections
Parent terms: is a gastroenteritis; is a Gram-Negative Bacterial Infections
Evidence codes: IMP mutant phenotype

Genes annotated directly (3):
- Il23a (interleukin 23, alpha subunit p19): IMP PMID:27322540; IMP PMID:27385977
- Pik3cg (phosphatidylinositol-4,5-bisphosphate 3-kinase catalytic subunit gamma): treatment, IMP PMID:23180818
- Slc11a1 (solute carrier family 11 (proton-coupled divalent metal ion transporters), member 1): IMP PMID:18656410
